Organism: Homo sapiens
Source: Enrichr library DisGeNET
Set type: genes associated with a disease
Resource: https://www.disgenet.org

Genes (9):
- CALM1 (calmodulin 1)
- CALM2 (calmodulin 2)
- CALM3 (calmodulin 3)
- CD34 (CD34 molecule)
- PLAU (plasminogen activator, urokinase)
- PLG (plasminogen)
- PRAP1 (proline rich acidic protein 1)
- THBS1 (thrombospondin 1)
- VCL (vinculin)

Gene list: Quebec platelet disorder
